Organism: Homo sapiens
Source: miEAA, NPInter mature

microRNAs (8):
- hsa-miR-1251-5p
- hsa-miR-136-3p
- hsa-miR-139-3p
- hsa-miR-200b-5p
- hsa-miR-200c-3p
- hsa-miR-216a-3p
- hsa-miR-27b-3p
- hsa-miR-670-5p

microRNA set: CTD-2013N24.2
